Organism: Homo sapiens
Source: Harmonizome dataset Tabula Sapiens Gene-Cell Associations
Set type: cell type
Association: gene-cell type associations by differential expression of gene across cell types
Measurement: gene expression by RNA-seq

Genes (100):
KIT SLC18A2 CDK15 CLNK TTN PRPS2 ENO3 TPM1 POPDC2 PEBP4 HACD1 NREP PDE6A CSTB CTSG ENPP3 APOC1 SLC25A4 CRYZ GSTM3 OBSCN NAV1 AKR1B1 EMC10 LPCAT1
FDX1 SLC45A3 CRYL1 TPSAB1 GCHFR TMOD1 RNF152 ADAM12 FABP3 KCNH2 MDH1 ECHDC3 AQP8 SC5D IL33R CTSV MAOB NAT14 PDLIM5 TMEM88 CCDC141 CERKL CCDC28B FTL MEX3A
ACTA2 KRT1 MEIS2 HPGDS S100A9 APOE MORN4 TRIM24 SUCLG1 CADPS SIGLEC6 MLF1 AZGP1 QDPR PLCL1 TPMT SVIL FABP4 ALAS2 IFI6 S100A8 FMO5 GAMT ANXA4 ELP5
UPK1B CDO1 SORBS2 AMDHD1 COL8A1 PPP1R14A CHCHD10 PEPD FBXL22 DENND2C ACOT7 DUSP4 NDRG2 ATP2A2 CISD1 MAGEF1 MSRA PGM1 FAHD1 ANKRD36C PDLIM7 ACO1 GATA2 GPX3 MEGF8

Gene set: Thymus-mast cell
mast cell from thymus associated with CL_0000097 (Tabula Sapiens)
